Alopecia Areata
Homo sapiens, Harmonizome dataset HuGE Navigator Gene-Phenotype Associations

A hypersensitivity reaction type II disease resulting in the loss of hair on the scalp and elsewhere on the body initially causing bald spots. (Human Disease Ontology, DOID_986)

Set type: phenotype
Association: gene-phenotype associations by automated GWAS curation
Measurement: genetic association by text-mining

Genes (49):
ULBP3, TNF, PTPN22, PRDX5, CTLA4, IL1A, MTHFR, IL4R, IL21, HLA-A, C5, IL2, IL12B, FLG, HLA-B, IFNG, VDR, IL6, IKZF4, MIF, HLA-DQA1, ERBB3, AIRE, TRAF1, FCRL3,
FASLG, IL13, IL2RA, NOTCH4, CCL2, IL1B, ICOSLG, HLA-DRB1, IL1RN, AFG2A, FAS, IL36RN, MC2R, NOS3, STX17, RAET1L, CLEC16A, HLA-C, HSPA1B, FOXP3, HLA-DQB1, IL4, IL10, IL16
